Organism: Mus musculus
Source: Enrichr library MGI Mammalian Phenotype Level 4 2024
Set type: genes associated with a phenotype
Resource: http://www.informatics.jax.org/

Genes (9):
- Capn1 (calpain 1)
- Gas6 (growth arrest specific 6)
- Itgb3 (integrin beta 3)
- Mink1 (misshapen-like kinase 1 (zebrafish))
- Pdlim1 (PDZ and LIM domain 1 (elfin))
- Prkcq (protein kinase C, theta)
- Rab27a (RAB27A, member RAS oncogene family)
- Rab27b (RAB27B, member RAS oncogene family)
- Ranbp10 (RAN binding protein 10)

Set: Abnormal Platelet Dense Granule Physiology MP:0009446
